Gene set: 1-Deoxynojirimycin
Species: Homo sapiens
Database: Harmonizome dataset CTD Gene-Chemical Interactions
Link: http://ctdbase.org/detail.go?type=chem&acc=D017485
Set type: chemical
Association: gene-chemical associations by manual literature curation
Measurement: association by literature curation

Genes (10):
APP, CASP3, DDIT3, FBP2, G6PC1, GCK, INSR, PCK1, PFKP, PKLR
